Gene set: hsa-miR-4688
Species: Homo sapiens
Database: Harmonizome dataset TargetScan Predicted Conserved microRNA Targets
Link: http://www.targetscan.org/cgi-bin/targetscan/vert_70/targetscan.cgi?mirg=hsa-miR-4688
Set type: microRNA
Association: target gene-microRNA associations predicted using conserved miRNA seed sequences
Measurement: association by computational motif search

Genes (107):
ZBTB47, HBP1, TFB1M, TBL1XR1, PHIP, CYP27B1, ASPH, ASB1, VMA22, SPTBN4, DGAT1, SPRED2, TACC1, RAF1, SINHCAF, CEMIP, PDE10A, SUFU, HMGA1, SYT7, CALM1, LRP3, SSTR1, THRB, FUT8,
AMBRA1, PRR14L, KLF12, SCAMP1, TGM2, APBB3, CDK19, NEGR1, TBC1D22B, GLP1R, SOX10, NAMPT, STK24, ZFHX4, CASK, ZDBF2, CACNA1E, TMEM260, ENGASE, CHRD, USF1, CIDEC, CLIP3, GDF11, EDA,
PLA2G6, FNDC5, SEMA3F, AFF4, DMWD, COPS7A, TSPAN3, ITGA5, SBK1, MBD6, TMEM164, PER1, KCNIP2, ENSA, CLYBL, MAP1LC3A, DRP2, HEXA, ELFN2, ASIC1, CYGB, NR5A1, ESRRA, NFATC4, ARHGDIA,
KCNC4, G3BP2, POU2F2, TSPAN9, GK5, ZBTB7B, CPNE5, ZER1, ZFHX2, CSRNP3, CNIH2, KLC2, PELI3, SRGAP3, MAP2K3, TSHZ2, PRKACA, FBRS, GSG1L, RASL10B, BSN, AGAP3, INO80D, DHCR24, ERF,
FOSL2, FAM131B, MKNK2, LUZP1, DDX6, ATG13, STN1
